# cellular response to fluoride (GO:1902618)

Organism: Rattus norvegicus
Source: miEAA, GO Annotations indirect mature

microRNAs (5):
- rno-miR-29b-3p
- rno-miR-1-3p
- rno-miR-34a-5p
- rno-miR-16-5p
- rno-miR-15b-5p
